# masoprocol

Organism: Homo sapiens
Source: Probes & Drugs

Targets (58):
- ADORA3 (adenosine A3 receptor): biochemical pActivity 5.33
- ADRA1A (adrenoceptor alpha 1A): biochemical pActivity 5.07; cellular pActivity 5.08
- ADRA2B (adrenoceptor alpha 2B): biochemical pActivity 5.09
- ALDH1A1 (aldehyde dehydrogenase 1 family member A1): biochemical pActivity 6.8
- ALOX12 (arachidonate 12-lipoxygenase, 12S type): biochemical pActivity 5.55
- ALOX15 (arachidonate 15-lipoxygenase): biochemical pActivity 6.05
- ALOX5 (arachidonate 5-lipoxygenase): inhibitor
- AR (androgen receptor): biochemical pActivity 5.11
- BLM (BLM RecQ like helicase): biochemical pActivity 4.65
- CHRM1 (cholinergic receptor muscarinic 1): biochemical pActivity 4.54
- CNR1 (cannabinoid receptor 1): biochemical pActivity 4.62
- CYP1A2 (cytochrome P450 family 1 subfamily A member 2): biochemical pActivity 4.6
- CYP2C19 (cytochrome P450 family 2 subfamily C member 19): biochemical pActivity 4.8
- CYP2C9 (cytochrome P450 family 2 subfamily C member 9): biochemical pActivity 4.9
- CYP2D6 (cytochrome P450 family 2 subfamily D member 6 (gene/pseudogene)): biochemical pActivity 4.4
- CYP3A4 (cytochrome P450 family 3 subfamily A member 4): biochemical pActivity 7.0
- DRD2 (dopamine receptor D2): biochemical pActivity 5.08
- DRD3 (dopamine receptor D3): biochemical pActivity 5.75
- ERBB2 (erb-b2 receptor tyrosine kinase 2): inhibitor, modulator; drug target
- ESR1 (estrogen receptor 1): biochemical pActivity 6.13
- FBXO3 (F-box protein 3): biochemical pActivity 4.9
- FTL (ferritin light chain): biochemical pActivity 4.9
- GLA (galactosidase alpha): biochemical pActivity 4.95
- GMNN (geminin DNA replication inhibitor): biochemical pActivity 5.15
- HIF1A (hypoxia inducible factor 1 subunit alpha): biochemical pActivity 5.1
- HPGD (15-hydroxyprostaglandin dehydrogenase): biochemical pActivity 5.5
- HRH1 (histamine receptor H1): cellular pActivity 4.64
- HSD17B10 (hydroxysteroid 17-beta dehydrogenase 10): biochemical pActivity 6.0
- HTR2A (5-hydroxytryptamine receptor 2A): cellular pActivity 4.78
- HTR2B (5-hydroxytryptamine receptor 2B): cellular pActivity 4.96
- KDM4E (lysine demethylase 4E): biochemical pActivity 4.85
- KMT2A (lysine methyltransferase 2A): biochemical pActivity 4.85
- LEF: biochemical pActivity 4.8
- LMNA (lamin A/C): biochemical pActivity 5.1
- MAPK1 (mitogen-activated protein kinase 1): biochemical pActivity 4.9
- MEN1 (menin 1): biochemical pActivity 4.85
- MTOR (mechanistic target of rapamycin kinase): cellular pActivity 4.73
- NFKB1 (nuclear factor kappa B subunit 1): biochemical pActivity 5.1
- NR1I2 (nuclear receptor subfamily 1 group I member 2): biochemical pActivity 4.81
- NR3C1 (nuclear receptor subfamily 3 group C member 1): biochemical pActivity 5.06
- OPRK1 (opioid receptor kappa 1): biochemical pActivity 4.82
- PDE3A (phosphodiesterase 3A): biochemical pActivity 4.72
- PDE4D (phosphodiesterase 4D): biochemical pActivity 5.51
- PGR (progesterone receptor): biochemical pActivity 6.03
- PMP22 (peripheral myelin protein 22): biochemical pActivity 4.07
- POLB (DNA polymerase beta): biochemical pActivity 6.1
- PPARG (peroxisome proliferator activated receptor gamma): biochemical pActivity 6.4
- PTGS1 (prostaglandin-endoperoxide synthase 1): biochemical pActivity 4.85
- PTGS2 (prostaglandin-endoperoxide synthase 2): biochemical pActivity 5.51
- PTPN11 (protein tyrosine phosphatase non-receptor type 11): biochemical pActivity 5.3
- RECQL (RecQ like helicase): biochemical pActivity 5.28
- SLC6A2 (solute carrier family 6 member 2): biochemical pActivity 4.7
- SLC6A3 (solute carrier family 6 member 3): biochemical pActivity 5.28
- TBXA2R (thromboxane A2 receptor): biochemical pActivity 4.54
- THPO (thrombopoietin): biochemical pActivity 5.3
- TP53 (tumor protein p53): biochemical pActivity 4.65
- TRPM7 (transient receptor potential cation channel subfamily M member 7): inhibitor
- USP2 (ubiquitin specific peptidase 2): biochemical pActivity 4.5
